Smooth muscle cell, Ovary
Homo sapiens, CellMarker 2.0

Cell Ontology: CL:0000192
Papers: Single-cell reconstruction of follicular remodeling in the human adult ovary. Nature communications 2019 (PMID 31320652)
Tissue: Ovary
Condition: normal

Marker genes (8):
- MYH11 (myosin heavy chain 11): experiment (PMID 31320652)
- GJA4 (gap junction protein alpha 4): experiment (PMID 31320652)
- RGS5 (regulator of G protein signaling 5): experiment (PMID 31320652)
- PLN (phospholamban): experiment (PMID 31320652)
- TAGLN (transgelin): experiment (PMID 31320652)
- CRYAB (crystallin alpha B): experiment (PMID 31320652)
- ADIRF (adipogenesis regulatory factor): experiment (PMID 31320652)
- ACTA2 (actin alpha 2, smooth muscle): experiment (PMID 31320652)
